Organism: Homo sapiens
Source: HumanCyc, ConsensusPathDB

Genes (16):
- DCTD (dCMP deaminase)
- DTYMK (deoxythymidylate kinase)
- NME1 (NME/NM23 nucleoside diphosphate kinase 1)
- NME1-NME2 (NME1-NME2 readthrough)
- NME2 (NME/NM23 nucleoside diphosphate kinase 2)
- NME2P1 (NME2 pseudogene 1)
- NME3 (NME/NM23 nucleoside diphosphate kinase 3)
- NME4 (NME/NM23 nucleoside diphosphate kinase 4)
- NME5 (NME/NM23 family member 5)
- NME6 (NME/NM23 nucleoside diphosphate kinase 6)
- NME7 (NME/NM23 family member 7)
- NTPCR (nucleoside-triphosphatase, cancer-related)
- RRM1 (ribonucleotide reductase catalytic subunit M1)
- RRM2 (ribonucleotide reductase regulatory subunit M2)
- RRM2B (ribonucleotide reductase regulatory TP53 inducible subunit M2B)
- TYMS (thymidylate synthetase)

Pathway: pyrimidine deoxyribonucleotides biosynthesis from CTP
